Organism: Homo sapiens
Source: Probes & Drugs

Targets (4):
- RAB9A (RAB9A, member RAS oncogene family): biochemical pActivity 5.75
- TP53 (tumor protein p53): biochemical pActivity 4.9
- NPC1 (NPC intracellular cholesterol transporter 1): biochemical pActivity 5.55
- SMN1 (survival of motor neuron 1, telomeric): biochemical pActivity 4.8

Compound: PD227004
